Organism: Drosophila melanogaster
Source: Alliance of Genome Resources disease annotations
Evidence codes: IEA electronic annotation

Associated genes (3):
- Xpc (Xeroderma pigmentosum, complementation group C): implicated via orthology, IEA based on XPC (Hsa)
- Lgr1 (Leucine-rich repeat-containing G protein-coupled receptor 1): marker via orthology, IEA based on LHCGR (Hsa)
- p53 (p53): marker via orthology, IEA based on TP53 (Hsa)

Further genes annotated to more specific terms (2):
PolE1, Bsg

Disease: serous cystadenocarcinoma
A cystadenocarcinoma that derives from epithelial cells originating in glandular tissue forming serous lesions.
Identifier: DOID:3114
Synonyms: serous adenocarcinoma; serous carcinoma; serous cystadenocarcinomas; serous papillary cystadenocarcinoma ovary
Parent terms: is a cystadenocarcinoma
Child terms with annotated genes: ovary serous adenocarcinoma (2); endometrial serous adenocarcinoma (1)
